Gene list: H3K79me2_MEL cell line_mm9_1 (part 1 of 3)
Species: Mus musculus (genes given as human orthologs)
Database: Harmonizome dataset ENCODE Histone Modification Site Profiles
Set type: histone modification site profile
Association: gene-histone modification site profile associations by modification of histone near gene in cell line
Measurement: histone DNA-binding by ChIP-seq

Genes (7922):
AAAS, AACS, AAGAB, AAK1, AAMDC, AAMP, AAR2, AARS1, AARS2, AARSD1, AASDH, AASDHPPT, AATF, ABCA1, ABCA2, ABCA7, ABCB10, ABCB4, ABCB6, ABCB7, ABCB8, ABCC4, ABCC5, ABCD1, ABCD3,
ABCD4, ABCE1, ABCF1, ABCF2, ABCF3, ABCG1, ABCG4, ABHD1, ABHD10, ABHD11, ABHD12, ABHD13, ABHD14A, ABHD14B, ABHD15, ABHD16A, ABHD17B, ABHD4, ABHD5, ABHD8, ABI1, ABI2, ABL1, ABL2, ABRACL,
ABRAXAS1, ABRAXAS2, ABT1, ACAA1, ACAA2, ACACA, ACAD10, ACAD11, ACAD8, ACAD9, ACADM, ACADS, ACADSB, ACAP1, ACAP2, ACAP3, ACAT1, ACBD3, ACBD6, ACD, ACER3, ACHE, ACIN1, ACO1, ACO2,
ACOT13, ACOT2, ACOT6, ACOT7, ACOT8, ACOT9, ACOX1, ACP1, ACP2, ACP6, ACSF2, ACSF3, ACSL1, ACSL3, ACSL4, ACSS1, ACSS2, ACTB, ACTG1, ACTL6A, ACTMAP, ACTN1, ACTR10, ACTR1A, ACTR1B,
ACTR3, ACTR5, ACTR6, ACTR8, ACVR2A, ACVR2B, ACY1, ACYP1, ACYP2, ADA, ADAM10, ADAM15, ADAM17, ADAM9, ADAMTS10, ADAMTS20, ADAMTS3, ADAMTSL5, ADAP1, ADAT1, ADAT2, ADAT3, ADCK1, ADCK2, ADCK5,
ADCY9, ADD1, ADGRE5, ADGRG7, ADGRV1, ADH5, ADHFE1, ADI1, ADIPOR1, ADISSP, ADK, ADM2, ADNP, ADO, ADPGK, ADPRH, ADPRM, ADPRS, ADRB2, ADRM1, ADSL, ADSS2, AEBP2, AEN, AFF1,
AFF3, AFF4, AFG1L, AFG2A, AFG2B, AFG3L1P, AFG3L2, AFMID, AFTPH, AGA, AGAP3, AGBL5, AGFG1, AGFG2, AGGF1, AGK, AGL, AGO1, AGO2, AGO3, AGO4, AGPAT1, AGPAT2, AGPAT5, AGPS,
AGRN, AGTPBP1, AGTRAP, AHCTF1, AHCYL1, AHCYL2, AHDC1, AHI1, AHSA1, AHSA2P, AIFM1, AIFM2, AIMP1, AIMP2, AIP, AIRIM, AK2, AK3, AK4, AKAP1, AKAP10, AKAP11, AKAP13, AKAP7, AKAP8,
AKAP8L, AKAP9, AKIP1, AKIRIN1, AKIRIN2, AKR1A1, AKR1B1, AKR1B10, AKR7A2, AKT1S1, AKTIP, ALAS1, ALDH16A1, ALDH18A1, ALDH2, ALDH4A1, ALDH6A1, ALDH9A1, ALDOA, ALG1, ALG10B, ALG11, ALG12, ALG13, ALG2,
ALG3, ALG5, ALG6, ALG8, ALG9, ALKBH5, ALKBH6, ALKBH8, ALMS1, ALS2, ALYREF, AMBRA1, AMD1, AMD1P2, AMDHD2, AMFR, AMH, AMIGO1, AMMECR1, AMMECR1L, AMN1, AMPD2, AMPD3, AMZ2, ANAPC1,
ANAPC10, ANAPC11, ANAPC13, ANAPC15, ANAPC16, ANAPC4, ANAPC5, ANAPC7, ANGPT1, ANGPTL4, ANKFY1, ANKHD1, ANKIB1, ANKLE1, ANKLE2, ANKMY2, ANKRA2, ANKRD10, ANKRD11, ANKRD12, ANKRD13A, ANKRD13C, ANKRD16, ANKRD17, ANKRD24,
ANKRD26, ANKRD27, ANKRD28, ANKRD33B, ANKRD37, ANKRD39, ANKRD40, ANKRD42, ANKRD46, ANKRD49, ANKRD52, ANKRD54, ANKRD9, ANKS3, ANKZF1, ANLN, ANO8, ANP32A, ANTKMT, ANTXR2, ANXA11, ANXA4, ANXA5, ANXA6, ANXA7,
AOC2, AP1AR, AP1G1, AP1G2, AP1M1, AP1S1, AP1S2, AP1S3, AP2A1, AP2A2, AP2B1, AP2M1, AP2S1, AP3B1, AP3D1, AP3M1, AP3S1, AP3S2, AP4B1, AP4E1, AP4M1, AP4S1, AP5B1, AP5M1, AP5Z1,
APAF1, APBA3, APBB1IP, APBB3, APC, APEH, APEX1, APEX2, APH1A, APIP, APLF, APLP2, APMAP, APOBEC3B, APOBR, APOOL, APPBP2, APPL1, APRT, APTX, AQP1, AQP11, AQP9, AQR, ARAF,
ARAP1, ARAP3, ARB2A, ARCN1, AREL1, ARF4, ARF5, ARF6, ARFGAP1, ARFGAP2, ARFGAP3, ARFGEF1, ARFGEF2, ARFIP1, ARFIP2, ARFRP1, ARGLU1, ARHGAP1, ARHGAP10, ARHGAP12, ARHGAP17, ARHGAP18, ARHGAP19, ARHGAP21, ARHGAP25,
ARHGAP26, ARHGAP27, ARHGAP30, ARHGAP33, ARHGAP35, ARHGAP39, ARHGAP4, ARHGAP45, ARHGAP9, ARHGDIA, ARHGDIB, ARHGDIG, ARHGEF1, ARHGEF11, ARHGEF12, ARHGEF25, ARHGEF39, ARHGEF4, ARHGEF40, ARID1A, ARID1B, ARID3A, ARID4A, ARID4B, ARIH1,
ARIH2, ARK2N, ARL1, ARL10, ARL13B, ARL14EP, ARL15, ARL16, ARL2, ARL2BP, ARL3, ARL4A, ARL5A, ARL5B, ARL6IP1, ARL6IP4, ARL6IP5, ARL6IP6, ARL8A, ARL8B, ARMC1, ARMC10, ARMC5, ARMC6, ARMC7,
ARMC8, ARMC9, ARMCX3, ARMCX5, ARMH3, ARNT, ARPC1A, ARPC1B, ARPC3, ARPC4, ARPC5, ARPC5L, ARPP19, ARRDC1, ARSK, ARV1, AS3MT, ASAH1, ASAP1, ASB1, ASB13, ASB15, ASB3, ASB6, ASB7,
ASCC1, ASCC2, ASCC3, ASF1A, ASF1B, ASH1L, ASL, ASNSD1, ASPH, ASPM, ASPSCR1, ASRGL1, ASTE1, ASTL, ASXL1, ASXL2, ATAD1, ATAD2, ATAD2B, ATAD3A, ATAD5, ATAT1, ATF1, ATF2, ATF4,
ATF6, ATF6B, ATF7, ATF7IP, ATG101, ATG12, ATG13, ATG14, ATG16L1, ATG16L2, ATG2A, ATG2B, ATG3, ATG4A, ATG4B, ATG4C, ATG4D, ATG5, ATG7, ATG9A, ATIC, ATL1, ATL3, ATM, ATMIN,
ATN1, ATOX1, ATP10D, ATP11A, ATP11B, ATP11C, ATP13A1, ATP13A2, ATP13A3, ATP1A1, ATP1B2, ATP1B3, ATP23, ATP2A2, ATP2A3, ATP2B1, ATP2B4, ATP5F1B, ATP5F1E, ATP5IF1, ATP5MC1, ATP5MC2, ATP5MC3, ATP5ME, ATP5MF,
ATP5MG, ATP5MJ, ATP5MK, ATP5PB, ATP5PD, ATP5PF, ATP5PO, ATP6AP1, ATP6AP2, ATP6V0A1, ATP6V0A2, ATP6V0B, ATP6V0C, ATP6V0D1, ATP6V0E1, ATP6V1A, ATP6V1B2, ATP6V1C1, ATP6V1D, ATP6V1F, ATP6V1G1, ATP6V1G2, ATP6V1H, ATP7A, ATP8A1,
ATP8B2, ATP9B, ATPAF1, ATPAF2, ATPSCKMT, ATR, ATRAID, ATRIP, ATRN, ATRNL1, ATRX, ATXN1, ATXN10, ATXN1L, ATXN2, ATXN2L, ATXN3, ATXN7, ATXN7L1, ATXN7L2, ATXN7L3, ATXN7L3B, AUH, AUP1, AURKA,
AURKAIP1, AVEN, AVIL, AVL9, AVPI1, AZI2, AZIN1, B3GALNT2, B3GALT4, B3GALT6, B3GAT3, B3GLCT, B3GNT1, B3GNT2, B4GALNT1, B4GALT1, B4GALT3, B4GALT5, B4GALT7, B9D2, BABAM1, BABAM2, BACC1, BACH1, BAD,
BAG1, BAG2, BAG3, BAG4, BAG5, BAG6, BAHD1, BAIAP2, BAK1, BAMBI, BANF1, BAP1, BAX, BAZ1A, BAZ1B, BAZ2A, BBIP1, BBOF1, BBS12, BBS4, BBX, BCAP29, BCAP31, BCAR1, BCAS2,
BCAS3, BCAT2, BCCIP, BCDIN3D, BCKDHA, BCKDK, BCL10, BCL2, BCL2L1, BCL2L11, BCL2L12, BCL2L13, BCL2L2, BCL7A, BCL7B, BCL7C, BCL9, BCLAF1, BCLAF3, BCORL1, BCS1L, BDP1, BEND3, BET1L, BEX4,
BFAR, BHLHE40, BID, BIK, BIN2, BIN3, BIRC2, BIRC3, BIRC5, BIVM, BKGD, BLCAP, BLMH, BLOC1S1, BLOC1S2, BLOC1S3, BLOC1S4, BLOC1S6, BLTP1, BLTP2, BLTP3B, BLVRB, BLZF1, BMAL1, BMI1,
BMP1, BMPR1A, BMPR2, BMS1, BNIP1, BNIP2, BNIP3, BNIP3L, BOD1, BOD1L1, BOLA1, BOLA2, BOLA3, BOP1, BORA, BORCS5, BORCS6, BORCS7, BORCS8, BPHL, BPNT1, BPNT2, BPTF, BRAF, BRAP,
BRCA1, BRCA2, BRCC3, BRD10, BRD2, BRD4, BRD7, BRD8, BRD9, BRDT, BRF2, BRICD5, BRIP1, BRIX1, BRK1, BRME1, BRMS1, BRMS1L, BRPF1, BRPF3, BRWD1, BRWD3, BSCL2, BSDC1, BST2,
BTAF1, BTBD1, BTBD10, BTBD19, BTBD2, BTBD7, BTBD8, BTBD9, BTF3, BTF3L4, BTG1, BTG3, BTK, BTRC, BUB1, BUB3, BUD13, BUD23, BUD31, BYSL, BZW1, BZW2, C10orf88, C11orf24, C11orf58,
C11orf68, C11orf71, C12orf43, C12orf56, C12orf60, C14orf119, C14orf93, C15orf40, C15orf61, C16orf54, C16orf86, C16orf90, C17orf100, C17orf58, C17orf75, C18ORF21, C18orf32, C18orf54, C19orf12, C19orf25, C19orf44, C19orf47, C19orf53, C19orf81, C1D,
C1GALT1, C1GALT1C1, C1orf159, C1orf162, C1orf174, C1orf198, C1orf35, C1orf50, C1orf52, C1orf74, C20orf173, C20orf96, C21orf91, C22orf23, C2CD2, C2CD2L, C2CD3, C2CD5, C2orf42, C2orf68, C2orf69, C2orf76, C3orf38, C4orf33, C4orf46,
C5orf15, C5orf22, C5orf34, C5orf63, C6orf120, C6orf136, C6orf141, C6orf47, C6orf62, C6orf89, C7orf25, C8G, C8orf33, C8orf82, C9orf40, C9orf43, C9orf72, C9orf78, C9orf85, CA1, CA2, CAAP1, CAB39L, CABIN1, CABLES2,
CACFD1, CACNB1, CACTIN, CACUL1, CACYBP, CAD, CAGE1, CALHM2, CALM1, CALM2, CALM3, CALR, CALR3, CALU, CAMK2G, CAMK2N2, CAMKK2, CAMKMT, CAMLG, CAMSAP2, CAMTA2, CAND1, CAND2, CANT1, CANX,
CAP1, CAP2, CAPG, CAPN1, CAPN10, CAPN2, CAPN7, CAPNS1, CAPRIN1, CAPRIN2, CAPZA1, CAPZA2, CAPZB, CARD19, CARF, CARHSP1, CARM1, CARNMT1, CARS1, CARS2, CASC3, CASD1, CASK, CASKIN2, CASP2,
CASP3, CASP7, CASP8, CASP8AP2, CASP9, CAST, CAT, CATSPER2, CATSPERD, CBARP, CBFA2T2, CBFB, CBL, CBLB, CBLL1, CBR1, CBR4, CBX1, CBX2, CBX3, CBX5, CBX6, CBX7, CBX8, CC2D1A,
CC2D1B, CCAR1, CCAR2, CCDC102A, CCDC107, CCDC112, CCDC117, CCDC12, CCDC124, CCDC126, CCDC127, CCDC134, CCDC137, CCDC138, CCDC14, CCDC142, CCDC146, CCDC15, CCDC159, CCDC167, CCDC17, CCDC171, CCDC174, CCDC18, CCDC181,
CCDC186, CCDC191, CCDC22, CCDC25, CCDC28B, CCDC32, CCDC34, CCDC40, CCDC43, CCDC47, CCDC50, CCDC51, CCDC57, CCDC59, CCDC6, CCDC61, CCDC62, CCDC66, CCDC71, CCDC71L, CCDC77, CCDC78, CCDC85B, CCDC85C, CCDC86,
CCDC87, CCDC88A, CCDC88B, CCDC88C, CCDC9, CCDC92, CCDC93, CCDC9B, CCHCR1, CCIN, CCNA2, CCNB1, CCNB2, CCNC, CCND2, CCND3, CCNDBP1, CCNE1, CCNE2, CCNF, CCNG1, CCNG2, CCNH, CCNI, CCNJ,
CCNK, CCNL1, CCNL2, CCNQP1, CCNT1, CCNT2, CCNY, CCNYL1, CCP110, CCS, CCSAP, CCSER2, CCT2, CCT3, CCT4, CCT5, CCT6A, CCT6B, CCT8, CCZ1, CD151, CD164, CD200R1, CD24, CD2AP,
CD2BP2, CD320, CD37, CD44, CD47, CD48, CD82, CD84, CD99L2, CDADC1, CDAN1, CDC123, CDC14A, CDC14B, CDC16, CDC20, CDC25A, CDC25B, CDC25C, CDC26, CDC27, CDC34, CDC37L1, CDC40, CDC42BPA,
CDC42EP3, CDC42SE1, CDC42SE2, CDC45, CDC50A, CDC5L, CDC6, CDC7, CDC73, CDCA2, CDCA3, CDCA5, CDCA7, CDCA7L, CDCA8, CDIN1, CDIP1, CDIPT, CDK10, CDK11B, CDK12, CDK13, CDK16, CDK17, CDK19,
CDK2, CDK2AP1, CDK4, CDK5, CDK5R1, CDK5RAP1, CDK5RAP2, CDK5RAP3, CDK6, CDK7, CDK8, CDK9, CDKAL1, CDKL3, CDKL4, CDKN1B, CDKN2A, CDKN2AIP, CDKN2C, CDKN3, CDNF, CDPF1, CDR2, CDR2L, CDS2,
CDT1, CDV3, CEBPB, CEBPD, CEBPZ, CECR2, CELA1, CEMIP2, CENATAC, CENPB, CENPC, CENPE, CENPF, CENPH, CENPI, CENPK, CENPL, CENPM, CENPN, CENPP, CENPQ, CENPS, CENPT, CENPU, CENPV,
CENPW, CEP104, CEP120, CEP128, CEP15, CEP170, CEP19, CEP192, CEP20, CEP250, CEP290, CEP295, CEP350, CEP41, CEP43, CEP44, CEP55, CEP57, CEP57L1, CEP63, CEP68, CEP70, CEP72, CEP76, CEP78,
CEP83, CEP85, CEP85L, CEP89, CEP95, CEP97, CEPT1, CERCAM, CERK, CERS1, CERS4, CERS5, CERT1, CETN3, CFAP119, CFAP20, CFAP298, CFAP36, CFAP418, CFAP52, CFAP57, CFAP68, CFAP77, CFAP96, CFDP1,
CFL1, CFL2, CFLAR, CGAS, CGGBP1, CGRRF1, CHAC1, CHAC2, CHAF1A, CHAF1B, CHAMP1, CHCHD1, CHCHD10, CHCHD2, CHCHD3, CHCHD4, CHCHD5, CHCHD6, CHCHD7, CHD1, CHD1L, CHD2, CHD3, CHD6, CHD8,
CHEK1, CHEK2, CHERP, CHFR, CHIC2, CHID1, CHKA, CHKB, CHLSN, CHM, CHMP1A, CHMP1B, CHMP2A, CHMP2B, CHMP3, CHMP4B, CHMP5, CHMP6, CHMP7, CHORDC1, CHP1, CHPF, CHRAC1, CHST11, CHST14,
CHSY1, CHTF18, CHTF8, CHTOP, CHUK, CHURC1, CIAO1, CIAO2B, CIAO3, CIAPIN1, CIB1, CIC, CILK1, CIMAP2, CINP, CIP2A, CIPC, CIRBP, CIRSR, CISD1, CISD2, CIT, CITED2, CITED4, CIZ1,
CKAP2, CKAP2L, CKLF, CKS1B, CKS2, CLASP1, CLASP2, CLASRP, CLCC1, CLCF1, CLCN2, CLCN3, CLCN5, CLCN6, CLCN7, CLDN25, CLEC16A, CLEC2D, CLHC1, CLIC1, CLIP1, CLIP2, CLK1, CLK2, CLK4,
CLN3, CLN5, CLN6, CLN8, CLNS1A, CLOCK, CLP1, CLPB, CLPP, CLPTM1, CLPTM1L, CLPX, CLSPN, CLSTN3, CLTA, CLTB, CLTC, CMAS, CMC1, CMC2, CMPK1, CMSS1, CMTM3, CMTM4, CMTM6,
CMTM7, CMTR1, CMTR2, CNBD2, CNBP, CNDP2, CNEP1R1, CNIH1, CNIH4, CNNM2, CNNM3, CNNM4, CNOT10, CNOT11, CNOT12, CNOT2, CNOT4, CNOT6, CNOT6L, CNOT7, CNOT8, CNOT9, CNPPD1, CNPY2, CNPY3,
CNPY4, CNR2, CNST, CNTD1, CNTROB, COA3, COA4, COA5, COA6, COA7, COA8, COASY, COG1, COG2, COG3, COG4, COG5, COG6, COG7, COG8, COIL, COLGALT1, COMMD1, COMMD2, COMMD3,
COMMD4, COMMD5, COMMD6, COMMD7, COMMD8, COMT, COMTD1, COP1, COPA, COPB1, COPB2, COPE, COPG1, COPG2, COPRS, COPS2, COPS3, COPS4, COPS5, COPS6, COPS7A, COPS7B, COPS8, COPS9, COPZ1,
COQ10A, COQ10B, COQ2, COQ3, COQ4, COQ5, COQ6, COQ7, COQ9, CORO1B, CORO7, COTL1, COX10, COX11, COX14, COX15, COX16, COX18, COX19, COX20, COX4I1, COX5B, COX6A1, COX6B1, COX6C,
COX7A2, COX7A2L, COX7B, COX7C, COX8A, COXFA4, CPAP, CPD, CPEB2, CPEB3, CPEB4, CPLANE1, CPLANE2, CPNE1, CPNE2, CPNE3, CPOX, CPPED1, CPQ, CPSF2, CPSF3, CPSF4, CPSF6, CPSF7, CPT1A,
CPT2, CPTP, CR1L, CRADD, CRAMP1, CRAT, CRBN, CRCP, CREB1, CREB3, CREBBP, CREBRF, CREBZF, CREG1, CRELD1, CRELD2, CRIP1, CRIP2, CRIPT, CRK, CRKL, CRLF2, CRLF3, CRLS1, CRNKL1,
CROT, CRPPA, CRTAP, CRTC1, CRTC3, CRYZ, CRYZL1, CS, CSDE1, CSE1L, CSF2RB, CSGALNACT2, CSNK1A1, CSNK1E, CSNK1G1, CSNK1G3, CSNK2A1, CSNK2A2, CSNK2B, CSPP1, CSRNP2, CSRP1, CST3, CSTB, CSTF1,
CSTF2, CSTF3, CTBP1, CTBP2, CTC1, CTCF, CTDNEP1, CTDP1, CTDSP1, CTDSP2, CTDSPL, CTDSPL2, CTH, CTNNA1, CTNNA3, CTNNBIP1, CTNNBL1, CTNND1, CTPS1, CTR9, CTSA, CTSB, CTSC, CTSD, CTSE,
CTSL, CTSZ, CTTN, CTU1, CTU2, CUEDC2, CUL1, CUL2, CUL3, CUL4B, CUL5, CUL7, CUTA, CUTC, CUX1, CWC15, CWC22, CWC25, CWC27, CWF19L1, CWF19L2, CXCR4, CXorf38, CXXC1, CYB561,
CYB561A3, CYB561D1, CYB561D2, CYB5A, CYB5B, CYB5D1, CYB5D2, CYB5R1, CYB5R3, CYB5R4, CYBA, CYBC1, CYC1, CYCS, CYFIP1, CYFIP2, CYLD, CYP20A1, CYP2U1, CYP51A1, CYREN, CYTH1, CYTH2, CYTH3, DAAM1,
DAD1, DAG1, DAGLB, DALRD3, DANCR, DAND5, DAP, DAP3, DAPK1, DAPK2, DAPK3, DAPP1, DARS1, DARS2, DAXX, DAZAP1, DAZAP2, DBF4, DBI, DBNDD2, DBNL, DBP, DBR1, DBT, DCAF1,
DCAF10, DCAF11, DCAF12, DCAF13, DCAF15, DCAF17, DCAF5, DCAF6, DCAF7, DCAF8, DCAKD, DCBLD1, DCBLD2, DCK, DCLRE1A, DCLRE1B, DCLRE1C, DCP1A, DCP1B, DCP2, DCPH1, DCPS, DCTN1, DCTN2, DCTN3,
DCTN4, DCTN5, DCTN6, DCTPP1, DCUN1D1, DCUN1D2, DCUN1D3, DCUN1D5, DDA1, DDB1, DDB2, DDHD1, DDHD2, DDI2, DDIAS, DDIT3, DDIT4, DDN, DDOST, DDRGK1, DDT, DDX1, DDX10, DDX11, DDX17,
DDX18, DDX19A, DDX19B, DDX20, DDX21, DDX23, DDX24, DDX25, DDX27, DDX28, DDX31, DDX3X, DDX3Y, DDX41, DDX42, DDX43, DDX46, DDX47, DDX49, DDX5, DDX50, DDX51, DDX52, DDX54, DDX55,
DDX56, DDX59, DDX6, DEDD, DEDD2, DEF6, DEF8, DEGS1, DEK, DELE1, DENND10, DENND11, DENND1A, DENND1B, DENND1C, DENND2D, DENND4A, DENND4B, DENND4C, DENND5A, DENND6A, DENND6B, DENR, DEPDC1B, DEPDC5,
DEPDC7, DERA, DERL2, DESI1, DESI2, DET1, DEXI, DFFA, DFFB, DGAT1, DGCR2, DGKD, DGKE, DGKQ, DGKZ, DHCR24, DHCR7, DHDDS, DHFR, DHODH, DHPS, DHRS1, DHRS11, DHRS13, DHRS4,
DHRS7B, DHX15, DHX16, DHX29, DHX30, DHX32, DHX33, DHX34, DHX35, DHX36, DHX37, DHX38, DHX40, DHX57, DHX8, DHX9, DIABLO, DIAPH1, DIAPH3, DIMT1, DIP2A, DIP2B, DIPK1A, DIPK2A, DIS3,
DIS3L, DIS3L2, DKC1, DLAT, DLD, DLEU2, DLG1, DLG4, DLGAP5, DLST, DLX1, DMAC1, DMAC2L, DMAP1, DMTF1, DMWD, DMXL1, DMXL2, DNA2, DNAAF1, DNAAF10, DNAAF19, DNAAF2, DNAAF5, DNAAF9,
DNAI4, DNAI7, DNAJA1, DNAJA2, DNAJA3, DNAJA4, DNAJB1, DNAJB11, DNAJB12, DNAJB14, DNAJB2, DNAJB4, DNAJB9, DNAJC1, DNAJC10, DNAJC11, DNAJC13, DNAJC14, DNAJC16, DNAJC17, DNAJC18, DNAJC19, DNAJC2, DNAJC21, DNAJC24,
DNAJC27, DNAJC3, DNAJC30, DNAJC5, DNAJC7, DNAJC8, DNAJC9, DNALI1, DNASE1L1, DNASE2, DNLZ, DNM1L, DNMBP, DNMT3A, DNMT3B, DNPH1, DNTTIP1, DOCK10, DOCK11, DOCK2, DOCK7, DOCK8, DOCK9, DOHH, DOK1,
DOK2, DOLK, DOLPP1, DONSON, DOP1A, DORIP1, DPAGT1, DPCD, DPF2, DPF3, DPH1, DPH2, DPH3, DPH5, DPH6, DPH7, DPM1, DPM2, DPM3, DPP3, DPP7, DPP8, DPP9, DPY19L1, DPY19L3,
DPY19L4, DR1, DRAM2, DRAP1, DRC10, DRC3, DRC4, DRC8, DRC9, DRG1, DRG2, DROSHA, DSCC1, DSCR8, DSEL, DSN1, DSTN, DSTYK, DTD1, DTD2, DTL, DTNB, DTNBP1, DTWD1, DTWD2,
DTX2, DTX3, DTX3L, DTX4, DUS1L, DUS2, DUS3L, DUS4L, DUSP1, DUSP10, DUSP11, DUSP12, DUSP14, DUSP16, DUSP19, DUSP2, DUSP28, DUSP3, DUSP5, DUSP6, DUSP7, DVL3, DXO, DYM, DYNC1H1,
DYNC1I2, DYNC1LI1, DYNC1LI2, DYNC2I1, DYNC2I2, DYNLL1, DYNLRB1, DYNLT2B, DYNLT3, DYNLT4, DYRK1A, DYRK1B, DYRK2, DYRK3, DZANK1, DZIP3, E2F1, E2F3, E2F4, E2F5, E2F7, E2F8, E4F1, EAF1, EAF2,
EAPP, EARS2, EBAG9, EBNA1BP2, EBP, ECD, ECE2, ECH1, ECHDC1, ECHS1, ECI1, ECI2, ECPAS, ECSIT, ECT2, EDC3, EDC4, EDEM1, EDEM2, EDEM3, EDF1, EDRF1, EEA1, EED, EEF1A1,
EEF1AKMT1, EEF1AKMT2, EEF1AKMT3, EEF1B2, EEF1D, EEF1E1, EEF2, EEF2K, EEF2KMT, EEFSEC, EEIG1, EEIG2, EFCAB14, EFCAB7, EFEMP2, EFHD2, EFL1, EFNB1, EFR3A, EFTUD2, EGLN1, EGLN2, EGLN3, EGR1, EHBP1,
EHBP1L1, EHD1, EHD3, EHD4, EHMT1, EHMT2, EI24, EID1, EID2B, EID3, EIF1, EIF1AD, EIF1AX, EIF1B, EIF2A, EIF2AK1, EIF2AK2, EIF2AK3, EIF2AK4, EIF2B1, EIF2B2, EIF2B3, EIF2B4, EIF2B5, EIF2D,
EIF2S1, EIF2S2, EIF2S3, EIF3A, EIF3B, EIF3C, EIF3E, EIF3F, EIF3G, EIF3H, EIF3I, EIF3J, EIF3K, EIF3L, EIF3M, EIF4A2, EIF4A3, EIF4E, EIF4EBP1, EIF4EBP2, EIF4ENIF1, EIF4G2, EIF4G3, EIF4H, EIF5,
EIF5B, EIF6, EIPR1, ELAC1, ELAC2, ELF1, ELF2, ELK1, ELK3, ELK4, ELL2, ELMO2, ELMOD2, ELMOD3, ELOA, ELOB, ELOF1, ELOVL1, ELOVL6, ELP1, ELP2, ELP3, ELP4, ELP5, ELP6,
EMC1, EMC10, EMC2, EMC3, EMC4, EMC6, EMC7, EMC8, EMC9, EMD, EME1, EME2, EMG1, EMILIN2, EML3, EML4, EML5, EMP3, EMSY, ENDOD1, ENDOG, ENDOV, ENGASE, ENKD1, ENO3,
ENOX2, ENPP4, ENSA, ENTPD4, ENTPD5, ENTPD6, ENTPD7, ENTR1, ENY2, EOGT, EP300, EPB41, EPB41L2, EPB41L5, EPC1, EPC2, EPG5, EPM2A, EPM2AIP1, EPN1, EPN2, EPRS1, EPS15, ERAL1, ERAP1,
ERBIN, ERC1, ERCC2, ERCC3, ERCC4, ERCC5, ERCC6, ERCC6L, ERCC6L2, ERCC8, ERF, ERFE, ERG28, ERGIC1, ERGIC2, ERGIC3, ERI1, ERI2, ERI3, ERLEC1, ERLIN1, ERLIN2, ERMAP, ERMP1, ERN1,
ERO1A, ERO1B, ERP29, ERP44, ERRFI1, ESCO1, ESCO2, ESD, ESF1, ESPL1, ESPN, ESRRA, ESS2, ESYT1, ESYT2, ETAA1, ETF1, ETFA, ETFB, ETFDH, ETFRF1, ETNK1, ETS2, ETV3, ETV5,
EVI5L, EWSR1, EXD1, EXO1, EXO5, EXOC1, EXOC2, EXOC3, EXOC3L1, EXOC4, EXOC5, EXOC6, EXOC6B, EXOC7, EXOC8, EXOG, EXOSC1, EXOSC10, EXOSC2, EXOSC3, EXOSC5, EXOSC6, EXOSC7, EXOSC8, EXOSC9,
EXT2, EXTL2, EXTL3, EYA3, EZH1, EZH2, EZR, F8A1, FAAH, FAAP100, FAAP20, FAAP24, FADD, FADS1, FADS2, FAF1, FAF2, FAHD1, FAHD2A, FAIM, FAM107B, FAM110A, FAM114A2, FAM117B, FAM120A,
FAM120AOS, FAM120B, FAM120C, FAM149B1, FAM156A, FAM161B, FAM162A, FAM168A, FAM168B, FAM171A2, FAM174A, FAM174C, FAM185A, FAM193A, FAM193B, FAM199X, FAM204A, FAM20B, FAM216A, FAM219B, FAM220A, FAM222B, FAM228B, FAM229B, FAM241A,
FAM32A, FAM3A, FAM50A, FAM53C, FAM76A, FAM76B, FAM78A, FAM89A, FAM89B, FAM8A1, FAM91A1, FAN1, FANCA, FANCB, FANCC, FANCD2, FANCE, FANCF, FANCG, FANCI, FANCL, FANCM, FANK1, FAR1, FARP2,
FARS2, FARSA, FARSB, FASTK, FASTKD1, FASTKD3, FASTKD5, FAU, FBH1, FBRSL1, FBXL12, FBXL13, FBXL14, FBXL15, FBXL18, FBXL19, FBXL20, FBXL3, FBXL4, FBXL5, FBXL6, FBXL8, FBXL9P, FBXO11, FBXO2,
FBXO21, FBXO22, FBXO25, FBXO28, FBXO3, FBXO30, FBXO33, FBXO34, FBXO36, FBXO38, FBXO4, FBXO42, FBXO44, FBXO45, FBXO46, FBXO48, FBXO5, FBXO7, FBXO8, FBXO9, FBXW11, FBXW2, FBXW4, FBXW5, FBXW7,
FBXW8, FCF1, FCHO2, FCHSD1, FCHSD2, FCSK, FDPS, FDX1, FDX2, FDXACB1, FDXR, FECH, FEM1A, FEM1B, FEM1C, FEN1, FERMT3, FERRY3, FEZ2, FGD6, FGF11, FGF19, FGFBP3, FGFR1OP2, FGFRL1,
FHIP1B, FHIP2A, FHIP2B, FHL3, FHOD1, FIBP, FICD, FIG4, FIGNL1, FIRRM, FIS1, FITM2, FIZ1, FKBP11, FKBP15, FKBP1A, FKBP2, FKBP3, FKBP4, FKBP5, FKBP7, FKBP8, FKBPL, FKTN, FLAD1,
FLCN, FLII, FLNA, FLNB, FLOT1, FLT3LG, FLVCR1, FLYWCH1, FMC1, FMNL1, FMR1, FN3KRP, FNBP1, FNBP4, FNDC3A, FNDC5, FNIP1, FNIP2, FNTA, FNTB, FOCAD, FOSL1, FOSL2, FOXC2, FOXD2,
FOXJ2, FOXJ3, FOXK1, FOXK2, FOXM1, FOXN2, FOXO1, FOXO3, FOXO4, FOXP4, FOXRED1, FOXRED2, FPGS, FRA10AC1, FRAT1, FRG1, FRMD8, FRRS1, FRS2, FRS3, FRYL, FSAF1, FTH1, FTL, FTO,
FTSJ1, FTSJ3, FUBP1, FUBP3, FUCA1, FUCA2, FUNDC1, FUNDC2, FUS, FUT4, FUT8, FUZ, FXN, FXR1, FXR2, FYB1, FYCO1, FYRD1, FYTTD1, FZD5, FZD7, FZD9, FZR1, G2E3, G3BP1,
G3BP2, G6PC3, G6PD, GAA, GAB2, GABARAP, GABARAPL1, GABARAPL2, GABBR1, GABPA, GABPB1, GABPB2, GADD45A, GADD45B, GADD45G, GADD45GIP1, GAK, GALE, GALK1, GALK2, GALNS, GALNT1, GALNT2, GALNT4, GALNT6,
GALNT7, GALR3, GALT, GAN, GANAB, GANC, GAPDH, GAPVD1, GAR1, GAREM1, GARIN5A, GARS1, GART, GAS2L1, GAS2L3, GAS5, GASK1B, GATAD1, GATAD2A, GATAD2B, GATB, GATC, GATD1, GBA1, GBA2,
GBE1, GBF1, GCA, GCC1, GCC2, GCDH, GCFC2, GCH1, GCLC, GCLM, GCN1, GCSH, GDAP2, GDE1, GDF1, GDF11, GDF3, GDI1, GDI2, GDPD1, GDPGP1, GEMIN2, GEMIN4, GEMIN5, GEMIN6,
GEMIN7, GEMIN8, GEN1, GET3, GFER, GFM1, GFM2, GFOD2, GFPT1, GFPT2, GFUS, GGA1, GGA2, GGA3, GGACT, GGCX, GGNBP1, GGNBP2, GGPS1, GGTA1P, GHITM, GID4, GID8, GIGYF1, GIGYF2,
GIN1, GINM1, GINS1, GINS2, GINS3, GINS4, GIPC1, GIT1, GIT2, GKAP1, GLA, GLB1, GLB1L, GLCCI1, GLE1, GLG1, GLMN, GLMP, GLOD4, GLRX2, GLRX3, GLS, GLS2, GLT8D1, GLTP,
GLUD1, GLUL, GLYR1, GMCL1, GMDS, GMEB1, GMEB2, GMFB, GMFG, GMIP, GMNN, GMPPA, GMPPB, GMPR2, GMPS, GNA12, GNA13, GNA15, GNAI3, GNB1L, GNB2, GNB4, GNG10, GNG12, GNG3,
GNG5, GNL1, GNL2, GNL3, GNL3L, GNPAT, GNPDA1, GNPDA2, GNPNAT1, GNPTG, GOLGA1, GOLGA2, GOLGA3, GOLGA4, GOLGA5, GOLGA7, GOLIM4, GOLM1, GOLM2, GOLPH3, GOLPH3L, GOLT1B, GON4L, GON7, GOPC,
GORAB, GORASP1, GORASP2, GOSR1, GOSR2, GOT1, GOT2, GP1BA, GPAA1, GPALPP1, GPAM, GPANK1, GPAT4, GPATCH1, GPATCH11, GPATCH2, GPATCH2L, GPATCH3, GPATCH4, GPATCH8, GPBP1, GPBP1L1, GPC4, GPCPD1, GPD2,
GPHN, GPKOW, GPN1, GPN2, GPN3, GPR107, GPR108, GPR137, GPR146, GPR180, GPR19, GPR22, GPRASP1, GPS1, GPS2, GPSM2, GPSM3, GPT2, GPX1, GPX4, GRAMD1A, GRHPR, GRIK4, GRIK5, GRIN2D,
GRINA, GRIPAP1, GRK4, GRK5, GRPEL1, GRPEL2, GRSF1, GRTP1, GRWD1, GSDMD, GSK3B, GSKIP, GSPT1, GSR, GSS, GSTCD, GSTM5, GSTO1, GSTP1, GSTZ1, GTF2A1, GTF2A2, GTF2B, GTF2E1, GTF2E2,
GTF2F1, GTF2F2, GTF2H1, GTF2H2, GTF2H3, GTF2H4, GTF2H5, GTF2I, GTF2IRD1, GTF2IRD2, GTF3A, GTF3C1, GTF3C2, GTF3C3, GTF3C4, GTF3C5, GTF3C6, GTPBP2, GTPBP3, GTPBP4, GTPBP6, GTPBP8, GTSE1, GUCD1, GUF1,
GUK1, GUSB, GXYLT1, GYG1, GYPA, GYPC, GYS1, GZF1, H1-0, H1-1, H1-4, H1-5, H2AC12, H2AC14, H2AC20, H2AC21, H2AC25, H2AC7, H2AJ, H2AX, H2AZ1, H2AZ2, H2BC12, H2BC14, H2BC21
